Organism: Homo sapiens
Source: Gene Ontology annotations
Aspect: molecular function
Evidence codes: IBA biological aspect of ancestor; IDA direct assay; IEA electronic annotation; ISS sequence or structural similarity

Genes annotated directly (2):
- AQP6 (aquaporin 6): enables, ISS; IBA
- PACC1: enables, IDA PMID:31023925; IDA PMID:31318332; IEA

GO term: pH-gated chloride channel activity
A gated channel activity that enables the transmembrane transfer of a chloride ion by a channel that opens in response to a change in pH.
Identifier: GO:0061797
Parent terms: is a chloride channel activity; is a ligand-gated monoatomic anion channel activity; is a pH-gated monoatomic ion channel activity
